GO term: stereocilium bundle
Species: Sus scrofa
Database: Gene Ontology annotations
Description: A bundle of cross-linked stereocilia, arranged around a kinocilium on the apical surface of a sensory hair cell (e.g. a neuromast, auditory or vestibular hair cell). Stereocilium bundles act as mechanosensory organelles by responding to fluid motion or fluid pressure changes.
Identifier: GO:0032421
Synonyms: stereocilia bundle
Parent terms: is a cluster of actin-based cell projections
Child terms with annotated genes: stereocilia coupling link (4); stereocilium (35); kinocilium (8)
Aspect: cellular component
Evidence codes: IEA electronic annotation

Genes annotated directly: located in, IEA (8):
CLRN2, EPS8, EPS8L2, IDO1, LHFPL5, PTPRQ, TRPA1, WHRN

Further genes annotated to more specific terms (37):
STX4 ANKS4B PLS1 TSPEAR ESPNL TWF2 PKHD1L1 KNCN MORN4 HOMER2 TMC1 CLRN1 CDC14A RSPH9 GRXCR2 MKKS PJVK DIAPH3 PCDH15 TMC2 LOC100515559 DCDC2 USH2A STRC CIB2
MYO7A RIPOR2 CEACAM16 PAFAH1B1 MYO1C ESPN FSCN2 RDX FCHSD2 IFT20 ADGRV1 MYO3B
